microRNA set: branchiomotor neuron axon guidance (GO:0021785)
Species: Homo sapiens
Database: miEAA, GO Annotations indirect mature

microRNAs (78):
hsa-miR-508-5p hsa-miR-2276-5p hsa-miR-7113-3p hsa-miR-32-5p hsa-miR-6893-5p hsa-miR-4753-3p hsa-miR-5694 hsa-miR-6780a-3p hsa-miR-940 hsa-miR-661 hsa-miR-6499-3p hsa-miR-1238-3p hsa-miR-5586-3p hsa-miR-5189-5p hsa-miR-367-3p hsa-miR-130b-5p hsa-miR-6860 hsa-miR-3187-5p hsa-miR-766-3p hsa-miR-4325 hsa-miR-6885-3p hsa-miR-363-3p hsa-miR-3183 hsa-miR-4723-3p hsa-miR-6741-3p
hsa-miR-490-3p hsa-miR-670-3p hsa-miR-154-3p hsa-miR-1827 hsa-miR-3117-5p hsa-miR-4486 hsa-miR-196a-3p hsa-miR-4537 hsa-miR-5589-5p hsa-miR-6808-5p hsa-miR-4469 hsa-miR-4287 hsa-miR-612 hsa-miR-5691 hsa-miR-7111-3p hsa-miR-6881-3p hsa-miR-7851-3p hsa-miR-92a-3p hsa-miR-487a-3p hsa-miR-4793-3p hsa-miR-6805-3p hsa-miR-7703 hsa-miR-6845-3p hsa-miR-25-3p hsa-miR-1285-3p
hsa-miR-4668-5p hsa-miR-6849-3p hsa-miR-6867-3p hsa-miR-503-3p hsa-miR-7110-3p hsa-miR-425-5p hsa-miR-6892-3p hsa-miR-3192-5p hsa-miR-4738-3p hsa-miR-6861-5p hsa-miR-4252 hsa-miR-4649-5p hsa-miR-92b-3p hsa-miR-6720-5p hsa-miR-1207-3p hsa-miR-642a-5p hsa-miR-6729-5p hsa-miR-6512-5p hsa-miR-939-3p hsa-miR-6769b-3p hsa-miR-6512-3p hsa-miR-3124-3p hsa-miR-455-3p hsa-miR-511-5p hsa-miR-4685-3p
hsa-miR-4327 hsa-miR-335-5p hsa-miR-6516-5p
